solute:inorganic anion antiporter activity
Candidozyma auris, Gene Ontology annotations

Enables the transfer of a solute or solutes from one side of a membrane to the other according to the reaction: inorganic anion(out) + solute(in) = inorganic anion (in) + solute(out).

Identifier: GO:0005452
Synonyms: inorganic anion exchanger activity
Parent terms: is a antiporter activity
Aspect: molecular function
Evidence codes: IEA electronic annotation

Genes annotated directly (1):
- B9J08_002715: enables, IEA
